Trp63
Mus musculus, miEAA, NPInter mature

microRNAs (4):
- mmu-miR-653-5p
- mmu-miR-409-3p
- mmu-miR-1192
- mmu-miR-203-3p
